Gene set: DD neuron(WBbt:0005270)
Species: Caenorhabditis elegans
Database: WormEnrichr library Anatomic Associations WormBase 2018
Set type: genes associated with an anatomical structure

Genes (65):
acr-12, acr-14, alr-1, atg-13, ced-10, ceh-16, cle-1, coq-8, crml-1, ddr-2, dkf-1, efn-2, F47B8.3, F55C12.4, flp-11, flp-13, gar-3, gpr-158, hbl-1, hmr-1, ilys-4, inx-10, inx-14, inx-3, irx-1,
lev-8, lgc-46, lgc-58, lin-14, lin-4, mab-9, madd-4, mod-1, myrf-1, nlp-15, npr-1, ntc-1, oig-1, ptl-1, riok-1, rpy-1, rskd-1, snf-11, sng-1, syg-1, syg-2, tiam-1, twk-30, unc-14, unc-25,
unc-3, unc-30, unc-32, unc-40, unc-41, unc-42, unc-46, unc-47, unc-5, unc-51, unc-7, unc-8, unc-9, vab-8, wrk-1
